GO term: zinc:bicarbonate symporter activity
Species: Bos taurus
Database: Gene Ontology annotations
Description: Enables the transfer of a solute or solutes from one side of a membrane to the other according to the reaction: zinc(out) + HCO3-(out) = zinc(in) + HCO3-(in).
Identifier: GO:0140412
Synonyms: zinc:hydrogencarbonate symporter activity
Parent terms: is a zinc ion transmembrane transporter activity; is a monoatomic cation:bicarbonate symporter activity
Aspect: molecular function
Evidence codes: IEA electronic annotation

Genes annotated directly (1):
- SLC39A8 (solute carrier family 39 member 8): enables, IEA
